Organism: Homo sapiens
Source: GeneSigDB
Tissue: Breast
Study organism: Human
Platform: Custom cDNA Array
Source paper: PMID 15756011, Table3Down1

Genes (15):
- PLK1 (polo like kinase 1)
- XBP1 (X-box binding protein 1)
- HJURP (Holliday junction recognition protein)
- CCNA2 (cyclin A2)
- TAF7 (TATA-box binding protein associated factor 7)
- SLC25A29 (solute carrier family 25 member 29)
- DDX5 (DEAD-box helicase 5)
- CENPA (centromere protein A)
- UBL4A (ubiquitin like 4A)
- NUP62 (nucleoporin 62)
- MRGBP (MRG domain binding protein)
- ZDHHC7 (zDHHC palmitoyltransferase 7)
- TNFRSF12A (TNF receptor superfamily member 12A)
- CDCA4 (cell division cycle associated 4)
- SRSF5 (serine and arginine rich splicing factor 5)

Signature: Breast_Middelburg05_17genes_Down_doxorubicin
Table 3 Microarray data from MCF-7 cells after 6-hour exposure to 500 nmol/L doxorubicin (relative to 0 hour) (Down regulated) Down-regulated genes
